# migraine without aura

Organism: Homo sapiens
Source: Rat Genome Database disease ontology annotations
Evidence codes: EXP inferred from experiment; IAGP association of genotype and phenotype; IEP expression pattern

A migraine that is characterized by migraine headaches that are not accompanied by an aura.

Genes annotated directly (15):
- AFG2A (AAA ATPase AFG2A): IAGP from ClinVar PMID:28492532
- ARID1A (AT-rich interaction domain 1A): IAGP from ClinVar
- ASTN2 (astrotactin 2): EXP from CTD PMID:22683712
- CALCA (calcitonin related polypeptide alpha): EXP from CTD PMID:11304026
- ENO2 (enolase 2): IEP PMID:21293918
- LDLR (low density lipoprotein receptor): IAGP PMID:12873747
- LRP1 (LDL receptor related protein 1): EXP from CTD PMID:22683712
- MEF2D (myocyte enhancer factor 2D): EXP from CTD PMID:22683712
- PHACTR1 (phosphatase and actin regulator 1): EXP from CTD PMID:22683712
- RELN (reelin): IAGP from ClinVar PMID:25741868
- S100B (S100 calcium binding protein B): IEP PMID:21293918
- SDHD (succinate dehydrogenase complex subunit D): IAGP from ClinVar PMID:25741868
- TAC1 (tachykinin precursor 1): EXP from CTD PMID:11304026
- TNF (tumor necrosis factor): IAGP PMID:14718719
- TRPM8 (transient receptor potential cation channel subfamily M member 8): EXP from CTD PMID:22683712

Identifier: DOID:12783
Synonyms: Common Migraine; Common Migraines; MGOA
Parent terms: is a migraine
